GO term: rRNA import into mitochondrion
Species: Homo sapiens
Database: Gene Ontology annotations
Description: The process in which a rRNA, ribosomal ribonucleic acid, transported from the cytosol into the mitochondrial matrix.
Identifier: GO:0035928
Parent terms: is a RNA import into mitochondrion; is a rRNA transport
Aspect: biological process
Evidence codes: IBA biological aspect of ancestor; IDA direct assay; IMP mutant phenotype

Genes annotated directly (3):
- MRPL18 (mitochondrial ribosomal protein L18): involved in, IDA PMID:21685364; IBA
- PNPT1 (polyribonucleotide nucleotidyltransferase 1): involved in, IDA PMID:20691904
- TST (thiosulfate sulfurtransferase): involved in, IMP PMID:20663881
